# PMC7566771-peerj-08-10120-s003.xls-up Degeneration Vs normal-Unnamed 13

Organism: Homo sapiens
Source: Enrichr library Rummagene signatures
Set type: gene sets mined from supplementary tables of open-access papers
Resource: https://rummagene.com/

Labelled up (298):
RPL23A, INSR, LSM14A, FAM169A, CRIM1, ASL, PIGN, FANCA, COL1A1, UBAP2, PLCB1, ANAPC7, EIF4G3, ECE1, SRGAP1, VDAC3, HAPSTR1, SNTB2, LITAF, GSK3B, FOXK2, AXIN1, MYO9B, TBC1D4, GAPDH,
TBCK, TM4SF19, CAP1, NBEA, PLCG2, PTPN13, OGA, STARD10, RAN, CARMIL1, GPI, ARID1B, SFMBT1, ELP2, SLC1A5, TRIM24, CACNG7, CNTROB, OSBPL9, NARF, MARK2, METTL9, KLF13, BMP1, SMARCC1,
MCUB, ZDHHC4, FRAS1, SPI1, UBA2, MYBL2, MAML3, CREB5, SIRT7, SLC9D1, TFRC, ATG7, RNF121, DENND1B, NISCH, GPBP1L1, KCNQ5, REPS1, TRIM35, ZRANB1, ALDH1L1, MAST1, AACS, SENP5, SND1,
CAMSAP1, NRDC, FHIP2A, STRBP, EXT2, NBAS, PRKG1, PDS5B, LHFPL2, KANSL1, TJAP1, IPO7, PPP1R12C, CSE1L, PTBP3, NVL, YPEL1, BRCA1, CLN3, CARM1, MAPKBP1, EPS15, WDPCP, MSI2, WDR7,
VWCE, ANKRD42, QRICH1, RDH11, TMEM106B, SNX14, DGCR8, RPS4X, PTPRA, OSBPL5, LRIG1, SLC38A1, ZMIZ1, SNRPN, IFNGR2, MARCHF1, NUP43, TMEM59, POPDC1, ZNF407, AFF3, CERS6, SFXN5, NSD2, CAPG,
BARD1, DHDDS, FAM107B, RNF217, OSBPL1A, DLGAP1, GNB1, LDLR, EYA3, ETFRF1, NRG1, ANXA2, EIF3H, SETD2, SLC37A3, FNBP4, RPL7A, ANKRD27, YEATS2, ITGB6, SLC35D4, FUT8, ARHGEF10L, GMDS, DEPDC1B,
MPHOSPH8, CSRP1, SOAT1, NASP, PHF14, DUSP22, RAPGEF1, SLC7A6, ATL2, PDSS1, CPT1A, GPATCH2L, MYCBP2, SLC39A10, SLC38A10, UBAC2, SNX5, ABCC3, ATF6, C2CD2, RHBDD1, TSC2, SLC22A3, ADPGK, IPCEF1,
PTK2, FCHSD2, TSEN2, SETDB1, MARCHF6, RNF10, RBCK1, LDAH, ZFAT, CPEB3, TNRC6C, TMEM245, CUL4A, MYO10, SUGP1, RAB5IF, MINK1, SANBR, SLC25A16, LMF2, UBE2G1, NECTIN3, SPIDR, SLC33A1, SLC35F2,
FIP1L1, DENND5B, AARS1, ZFAND6, TNKS, CREB3L2, MTO1, DLG1, EXOC6, ST6GALNAC3, G3BP1, SLC22A23, CTNNBIP1, TNPO1, SCUBE3, ABCC1, METTL15P1, HEATR5A, RPL27A, KIF18B, PSEN2, HERC4, SLC1A4, KIF26B, ATRNL1,
PTPN14, ACTR2, NFATC2IP, EIF2B3, GTF2I, RB1CC1, NFX1, TMEM259, NDRG3, STK40, NAGPA, RPL13, DCLK2, STIM1, PITPNA, CLK2, PCNX1, ZNF512, PIGB, WDR37, LRP5, DRC4, TBCD, KAT6A, EMC1,
ACACB, HAUS4, STRN, NPLOC4, SNX11, SEC24A, ATP2A2, CRPPA, PUS7, PARN, BFAR, WDR59, ZC3H7A, CELF1, LRRK2, ZZEF1, BLNK, PREX1, MAP4K1, DNA2, DCUN1D4, RNFT2, EIF4A2, DNAAF5, SKI,
LRCH3, SYPL1, SLC25A15, AGO3, RABGGTA, TPRA1, CNN2, PTDSS1, SNURF, CNPY3, SRSF5, SNAPC4, AURKB, BCLAF1, ANXA2P2, SMG6, METTL15, COPG1, TMX1, BBS9, RALB, UBE2F, RERE

Study: PMC7566771
